BMPR1B human kinase ARCHS4 coexpression
Homo sapiens, Enrichr library ARCHS4 Kinases Coexp

Set type: genes whose expression correlates most with the named gene across public RNA-seq samples
Resource: http://amp.pharm.mssm.edu/archs4

Genes (299):
FADS3, SPATA4, TMEM145, CNOT6L, CNR2, AC073055.2, CABP4, ASB15, NEDD4L, NPFFR1, AC008132.13, CACNA1D, AC006509.7, SRGAP1, FOXP1, MTHFD2P1, NCR1, CICP27, RP11-820K3.2, TTC28, LCMT2, C1orf167, C10orf67, ZNF397, SHOX,
DPPA4, ATAD3C, RP11-694O4.1, GPR35, APOOL, KCTD19, RP5-928E24.4, MAST4, UBTFL9, ZC3H18, NPM1P40, KCNJ3, RP4-569D19.5, FKBP9P1, SLC60A2P1, GPM6A, RP11-229P13.2, HINFP, CD47, COMMD4, FOXF2, GMFB, STPG1, KCNJ15, ZBTB20,
ARIH1, TNFSF13B, ACER3, RIC3, NAALADL2, NEUROD1, STAG2, ZNF688, RP11-484L7.1, NABP1, YIPF4, RPL32P3, PLD5, TBC1D7, PDZD7, ZNG1C, TTC17, SLITRK2, RSKR, Z97634.3, LIPH, SCRG1, NOVA2, PCDHB1, GPLD1,
ZNF302, FLVCR1, KCNJ2, MARVELD3, VRK3, CTD-2521M24.4, MARCKSL1P2, IRF2BPL, SIX3, ZNF414, DMAC2L, TTPAL, MRPS23, ITPRIPL1, PIGB, DNASE1, SLITRK5, RP11-24B13.2, VDAC1P8, TRIML2, CEP43, ZNF419, MACC1, CNTLN, PDE11A,
USP8, MOGAT3, HDHD3, ARHGEF10, ARID3A, LIN52, WIPF3, EFNA5, RP11-113I24.1, PPARA, TRABD2A, SCLY, AC005752.10, CCDC170, ASPA, DNAL1, RPS14P4, HEPACAM, RP11-354K4.1, GFPT1, RP11-503N18.5, ARHGEF26, ZNG1E, CADM1, ZNF527,
SNCAIP, ZNF891, MEMO1, AFG2A, BAP1, AVL9, SPECC1, BPNT1, DNAJB5P1, DNMT3A, SLC25A48, PDGFA, APOBEC3D, RPGRIP1, WIPF2, SCAND2P, HNRNPABP1, EI24, CACNA1A, ABC7-42418200C9.1, ESPNP, CIBAR1P2, RP1-34L19.1, SLITRK4, SRGAP2B,
WNT3, ST8SIA1, NOG, BTN3A2, CCNI2, TPH1, MAFF, CAMK2B, RBM22P2, PGBD4, RP11-358L22.2, EEF1A1P31, RDH11, COMP, MMAB, KCNG4, UBE2W, PAN3, SLC2A4, HSPA4, RP11-44M6.3, FBXL17, PCDHGA10, NIFKP4, RP11-473P24.2,
PIAS2, RHD, ERCC4, RP11-113D6.10, HTATSF1P1, NEUROD2, RP11-628J14.1, NUCLEOLINP1, RP11-154D6.2, FAM107A, GBP1P1, MAS1, MED19, COA8, NDUFV3, NUGGC, NKX3-1, RP11-1094M14.7, PHC3, MLLT3, RP11-324H7.1, RP11-10O17.1, SULT1A1, ZNF209P, CHST5,
EML6, SENP2, BTBD7P1, GOLM2, RGS16, PCDHGA6, CDKL1, TSLIG1, GTF2IP13, RP11-111M22.2, GTF2H5, RP11-346I3.2, COG7, ONECUT3, GPR85, RPSAP48, AC008686.1, FSCN1P1, PRRG3, EMX2, RP11-617J18.1, PCDH9, MYO15A, RNF24, BCDIN3D,
NEGR1, RPS6KA6, MARVELD2, ACVR2A, CACNG2, RNF150, CNNM2, PLAG1, PCDHA5, AC073065.3, VDAC1P10, H4C15, NEK8, TRIM13, CPEB1, RP11-179A10.2, RP11-290O12.1, HS3ST4, ZC3H8, LRRC69, MORC2, CHST6, RNF168, ZNF26, ZNF99,
MAVS, CMB9-22P13.1, CTD-2299E8.1, FAM184B, SUZ12P1, HNRNPA1P54, MARCHF6, GDPGP1, ZNF557, ZBTB8A, MIX23, DPP6, CA14, SLC25A45, RAD52, FGF23, CEP41, DAW1, RP11-334E6.2, ME2, NTNG1, MIXL1, RILPL1, KB-1980E6.2, RP11-292B8.2,
SCIN, RAD54L2, HMGN1P14, LYRM1, RP11-43P5.1, ZNF121, CDIN1, SINHCAFP3, PAX5, PLEKHA3, KLLN, ZNF835, RAB12, FAM124A, RP11-93O17.2, PAQR7, MYO10, LMOD3, GCM1, SPATA17, RNF122, KIAA1210, WNT2B, LPIN3
